G protein-coupled amine receptor activity
Mus musculus, Gene Ontology annotations

Combining with an extracellular amine and transmitting the signal across the membrane by activating an associated G-protein; promotes the exchange of GDP for GTP on the alpha subunit of a heterotrimeric G-protein complex.

Identifier: GO:0008227
Synonyms: amine receptor activity, G-protein coupled; G-protein coupled amine receptor activity
Parent terms: is a G protein-coupled receptor activity
Child terms with annotated genes: trace-amine receptor activity (15); adrenergic receptor activity (11); histamine receptor activity (4); G protein-coupled serotonin receptor activity (13); G protein-coupled acetylcholine receptor activity (5); 2-phenylethylamine receptor activity (1)
Aspect: molecular function
Evidence codes: IDA direct assay; ISO sequence orthology; RCA reviewed computational analysis

Genes annotated directly (15):
- Taar7a (trace amine-associated receptor 7A): enables, RCA PMID:15718104
- Taar8c (trace amine-associated receptor 8C): enables, RCA PMID:15718104
- Taar3 (trace amine-associated receptor 3): enables, RCA PMID:15718104
- Taar9 (trace amine-associated receptor 9): enables, RCA PMID:15718104
- Taar6 (trace amine-associated receptor 6): enables, RCA PMID:15718104
- Taar1 (trace amine-associated receptor 1): enables, IDA PMID:15718104
- Taar2 (trace amine-associated receptor 2): enables, RCA PMID:15718104
- Taar8a (trace amine-associated receptor 8A): enables, RCA PMID:15718104
- Taar7e (trace amine-associated receptor 7E): enables, RCA PMID:15718104
- Taar7d (trace amine-associated receptor 7D): enables, RCA PMID:15718104
- Taar7f (trace amine-associated receptor 7F): enables, RCA PMID:15718104
- Taar7b (trace amine-associated receptor 7B): enables, RCA PMID:15718104
- Taar8b (trace amine-associated receptor 8B): enables, RCA PMID:15718104
- Taar5 (trace amine-associated receptor 5): enables, RCA PMID:15718104
- Taar4 (trace amine-associated receptor 4): enables, ISO PMID:15718104

Further genes annotated to more specific terms (32):
Adra1a Adra1b Adra1d Adra2a Adra2b Adra2c Adrb1 Adrb2 Adrb3 Chrm1 Chrm2 Chrm3 Chrm4 Chrm5 Drd4 Gpr88 Hrh1 Hrh2 Hrh3 Hrh4 Htr1a Htr1b Htr1d Htr1f Htr2a
Htr2b Htr2c Htr4 Htr5a Htr5b Htr6 Htr7
